Organism: Homo sapiens
Source: GTRD 20.06 (part 7 of 13)
Method: at least one ChIP-seq meta-cluster of the factor in the promoter, -1000 to +100 bp from the transcription start site

Bound genes, continued:
ENSG00000267480 ENSG00000267484 ENSG00000267497 ENSG00000267500 ENSG00000267506 ENSG00000267517 ENSG00000267519 ENSG00000267526 ENSG00000267530 ENSG00000267532 ENSG00000267533 ENSG00000267550 ENSG00000267552 ENSG00000267554 ENSG00000267558 ENSG00000267559 ENSG00000267561 ENSG00000267570 ENSG00000267581 ENSG00000267582 ENSG00000267583 ENSG00000267587 ENSG00000267594 ENSG00000267595 ENSG00000267597
ENSG00000267598 ENSG00000267604 ENSG00000267609 ENSG00000267618 ENSG00000267623 ENSG00000267628 ENSG00000267629 ENSG00000267634 ENSG00000267642 ENSG00000267647 ENSG00000267648 ENSG00000267656 ENSG00000267658 ENSG00000267661 ENSG00000267662 ENSG00000267676 ENSG00000267681 ENSG00000267692 ENSG00000267693 ENSG00000267696 ENSG00000267699 ENSG00000267706 ENSG00000267712 ENSG00000267713 ENSG00000267714
ENSG00000267717 ENSG00000267733 ENSG00000267736 ENSG00000267737 ENSG00000267740 ENSG00000267742 ENSG00000267744 ENSG00000267745 ENSG00000267750 ENSG00000267751 ENSG00000267760 ENSG00000267764 ENSG00000267767 ENSG00000267778 ENSG00000267779 ENSG00000267786 ENSG00000267797 ENSG00000267827 ENSG00000267852 ENSG00000267858 ENSG00000267874 ENSG00000267905 ENSG00000267938 ENSG00000267952 ENSG00000267980
ENSG00000267986 ENSG00000267990 ENSG00000268049 ENSG00000268061 ENSG00000268067 ENSG00000268088 ENSG00000268107 ENSG00000268116 ENSG00000268133 ENSG00000268163 ENSG00000268173 ENSG00000268186 ENSG00000268222 ENSG00000268230 ENSG00000268266 ENSG00000268267 ENSG00000268279 ENSG00000268282 ENSG00000268336 ENSG00000268357 ENSG00000268364 ENSG00000268400 ENSG00000268401 ENSG00000268434 ENSG00000268473
ENSG00000268505 ENSG00000268510 ENSG00000268518 ENSG00000268533 ENSG00000268543 ENSG00000268581 ENSG00000268595 ENSG00000268643 ENSG00000268685 ENSG00000268723 ENSG00000268731 ENSG00000268744 ENSG00000268750 ENSG00000268758 ENSG00000268784 ENSG00000268790 ENSG00000268804 ENSG00000268847 ENSG00000268849 ENSG00000268858 ENSG00000268864 ENSG00000268869 ENSG00000268870 ENSG00000268879 ENSG00000268889
ENSG00000268892 ENSG00000268957 ENSG00000268983 ENSG00000268992 ENSG00000268995 ENSG00000268997 ENSG00000269014 ENSG00000269019 ENSG00000269025 ENSG00000269026 ENSG00000269028 ENSG00000269032 ENSG00000269038 ENSG00000269054 ENSG00000269082 ENSG00000269107 ENSG00000269110 ENSG00000269118 ENSG00000269130 ENSG00000269139 ENSG00000269145 ENSG00000269151 ENSG00000269181 ENSG00000269188 ENSG00000269242
ENSG00000269243 ENSG00000269303 ENSG00000269304 ENSG00000269307 ENSG00000269373 ENSG00000269383 ENSG00000269385 ENSG00000269388 ENSG00000269403 ENSG00000269419 ENSG00000269471 ENSG00000269473 ENSG00000269476 ENSG00000269483 ENSG00000269504 ENSG00000269514 ENSG00000269516 ENSG00000269519 ENSG00000269533 ENSG00000269546 ENSG00000269547 ENSG00000269549 ENSG00000269565 ENSG00000269580 ENSG00000269590
ENSG00000269646 ENSG00000269680 ENSG00000269706 ENSG00000269737 ENSG00000269741 ENSG00000269749 ENSG00000269755 ENSG00000269776 ENSG00000269779 ENSG00000269786 ENSG00000269787 ENSG00000269800 ENSG00000269806 ENSG00000269811 ENSG00000269859 ENSG00000269921 ENSG00000269939 ENSG00000269954 ENSG00000269961 ENSG00000269966 ENSG00000269968 ENSG00000269998 ENSG00000270024 ENSG00000270069 ENSG00000270084
ENSG00000270098 ENSG00000270110 ENSG00000270132 ENSG00000270136 ENSG00000270149 ENSG00000270160 ENSG00000270177 ENSG00000270200 ENSG00000270204 ENSG00000270209 ENSG00000270218 ENSG00000270228 ENSG00000270234 ENSG00000270244 ENSG00000270246 ENSG00000270252 ENSG00000270255 ENSG00000270257 ENSG00000270269 ENSG00000270273 ENSG00000270282 ENSG00000270299 ENSG00000270316 ENSG00000270317 ENSG00000270330
ENSG00000270332 ENSG00000270336 ENSG00000270343 ENSG00000270344 ENSG00000270347 ENSG00000270352 ENSG00000270354 ENSG00000270381 ENSG00000270393 ENSG00000270405 ENSG00000270412 ENSG00000270413 ENSG00000270419 ENSG00000270422 ENSG00000270427 ENSG00000270433 ENSG00000270435 ENSG00000270441 ENSG00000270469 ENSG00000270475 ENSG00000270491 ENSG00000270494 ENSG00000270495 ENSG00000270503 ENSG00000270504
ENSG00000270506 ENSG00000270532 ENSG00000270541 ENSG00000270549 ENSG00000270562 ENSG00000270578 ENSG00000270587 ENSG00000270591 ENSG00000270593 ENSG00000270598 ENSG00000270604 ENSG00000270605 ENSG00000270607 ENSG00000270610 ENSG00000270611 ENSG00000270614 ENSG00000270619 ENSG00000270620 ENSG00000270623 ENSG00000270632 ENSG00000270654 ENSG00000270655 ENSG00000270666 ENSG00000270673 ENSG00000270679
ENSG00000270681 ENSG00000270689 ENSG00000270690 ENSG00000270699 ENSG00000270708 ENSG00000270711 ENSG00000270712 ENSG00000270713 ENSG00000270714 ENSG00000270729 ENSG00000270739 ENSG00000270748 ENSG00000270753 ENSG00000270761 ENSG00000270762 ENSG00000270764 ENSG00000270775 ENSG00000270780 ENSG00000270781 ENSG00000270788 ENSG00000270790 ENSG00000270798 ENSG00000270799 ENSG00000270804 ENSG00000270808
ENSG00000270814 ENSG00000270837 ENSG00000270839 ENSG00000270846 ENSG00000270849 ENSG00000270850 ENSG00000270858 ENSG00000270859 ENSG00000270861 ENSG00000270864 ENSG00000270865 ENSG00000270868 ENSG00000270870 ENSG00000270872 ENSG00000270874 ENSG00000270876 ENSG00000270889 ENSG00000270897 ENSG00000270912 ENSG00000270919 ENSG00000270927 ENSG00000270929 ENSG00000270945 ENSG00000270954 ENSG00000270957
ENSG00000270966 ENSG00000270969 ENSG00000270975 ENSG00000270977 ENSG00000270980 ENSG00000270982 ENSG00000270986 ENSG00000270987 ENSG00000270992 ENSG00000270993 ENSG00000270997 ENSG00000271002 ENSG00000271013 ENSG00000271014 ENSG00000271018 ENSG00000271022 ENSG00000271025 ENSG00000271029 ENSG00000271040 ENSG00000271047 ENSG00000271064 ENSG00000271072 ENSG00000271078 ENSG00000271086 ENSG00000271099
ENSG00000271100 ENSG00000271109 ENSG00000271113 ENSG00000271114 ENSG00000271119 ENSG00000271137 ENSG00000271138 ENSG00000271149 ENSG00000271163 ENSG00000271173 ENSG00000271177 ENSG00000271192 ENSG00000271196 ENSG00000271200 ENSG00000271214 ENSG00000271219 ENSG00000271220 ENSG00000271230 ENSG00000271232 ENSG00000271235 ENSG00000271251 ENSG00000271264 ENSG00000271269 ENSG00000271275 ENSG00000271278
ENSG00000271283 ENSG00000271284 ENSG00000271298 ENSG00000271307 ENSG00000271315 ENSG00000271318 ENSG00000271322 ENSG00000271330 ENSG00000271333 ENSG00000271335 ENSG00000271343 ENSG00000271349 ENSG00000271353 ENSG00000271361 ENSG00000271362 ENSG00000271377 ENSG00000271380 ENSG00000271395 ENSG00000271404 ENSG00000271414 ENSG00000271418 ENSG00000271423 ENSG00000271428 ENSG00000271437 ENSG00000271443
ENSG00000271456 ENSG00000271462 ENSG00000271474 ENSG00000271482 ENSG00000271483 ENSG00000271490 ENSG00000271495 ENSG00000271499 ENSG00000271509 ENSG00000271511 ENSG00000271525 ENSG00000271526 ENSG00000271538 ENSG00000271569 ENSG00000271573 ENSG00000271576 ENSG00000271581 ENSG00000271596 ENSG00000271598 ENSG00000271600 ENSG00000271606 ENSG00000271609 ENSG00000271612 ENSG00000271616 ENSG00000271629
ENSG00000271666 ENSG00000271671 ENSG00000271680 ENSG00000271681 ENSG00000271697 ENSG00000271707 ENSG00000271711 ENSG00000271714 ENSG00000271727 ENSG00000271741 ENSG00000271749 ENSG00000271779 ENSG00000271784 ENSG00000271793 ENSG00000271810 ENSG00000271849 ENSG00000271853 ENSG00000271855 ENSG00000271857 ENSG00000271880 ENSG00000271888 ENSG00000271890 ENSG00000271894 ENSG00000271900 ENSG00000271918
ENSG00000271919 ENSG00000271938 ENSG00000271949 ENSG00000271959 ENSG00000271980 ENSG00000271991 ENSG00000272002 ENSG00000272021 ENSG00000272053 ENSG00000272057 ENSG00000272078 ENSG00000272081 ENSG00000272086 ENSG00000272104 ENSG00000272135 ENSG00000272139 ENSG00000272145 ENSG00000272146 ENSG00000272154 ENSG00000272162 ENSG00000272170 ENSG00000272172 ENSG00000272192 ENSG00000272195 ENSG00000272205
ENSG00000272259 ENSG00000272269 ENSG00000272273 ENSG00000272274 ENSG00000272277 ENSG00000272282 ENSG00000272297 ENSG00000272305 ENSG00000272346 ENSG00000272367 ENSG00000272374 ENSG00000272381 ENSG00000272384 ENSG00000272407 ENSG00000272410 ENSG00000272431 ENSG00000272436 ENSG00000272438 ENSG00000272446 ENSG00000272455 ENSG00000272459 ENSG00000272502 ENSG00000272508 ENSG00000272523 ENSG00000272524
ENSG00000272525 ENSG00000272556 ENSG00000272562 ENSG00000272617 ENSG00000272619 ENSG00000272639 ENSG00000272645 ENSG00000272647 ENSG00000272657 ENSG00000272660 ENSG00000272662 ENSG00000272663 ENSG00000272677 ENSG00000272679 ENSG00000272693 ENSG00000272694 ENSG00000272710 ENSG00000272714 ENSG00000272721 ENSG00000272734 ENSG00000272741 ENSG00000272752 ENSG00000272762 ENSG00000272772 ENSG00000272801
ENSG00000272815 ENSG00000272822 ENSG00000272827 ENSG00000272853 ENSG00000272865 ENSG00000272869 ENSG00000272884 ENSG00000272888 ENSG00000272894 ENSG00000272896 ENSG00000272897 ENSG00000272911 ENSG00000272916 ENSG00000272921 ENSG00000272931 ENSG00000272933 ENSG00000272967 ENSG00000272969 ENSG00000272980 ENSG00000272981 ENSG00000272994 ENSG00000273004 ENSG00000273009 ENSG00000273015 ENSG00000273018
ENSG00000273025 ENSG00000273030 ENSG00000273046 ENSG00000273047 ENSG00000273049 ENSG00000273062 ENSG00000273084 ENSG00000273106 ENSG00000273129 ENSG00000273137 ENSG00000273154 ENSG00000273155 ENSG00000273167 ENSG00000273179 ENSG00000273184 ENSG00000273189 ENSG00000273217 ENSG00000273249 ENSG00000273255 ENSG00000273257 ENSG00000273269 ENSG00000273270 ENSG00000273291 ENSG00000273297 ENSG00000273299
ENSG00000273331 ENSG00000273341 ENSG00000273345 ENSG00000273352 ENSG00000273432 ENSG00000273433 ENSG00000273472 ENSG00000273485 ENSG00000273497 ENSG00000273512 ENSG00000273537 ENSG00000273541 ENSG00000273571 ENSG00000273596 ENSG00000273612 ENSG00000273618 ENSG00000273623 ENSG00000273628 ENSG00000273637 ENSG00000273654 ENSG00000273674 ENSG00000273677 ENSG00000273701 ENSG00000273712 ENSG00000273720
ENSG00000273721 ENSG00000273724 ENSG00000273734 ENSG00000273736 ENSG00000273782 ENSG00000273784 ENSG00000273800 ENSG00000273812 ENSG00000273870 ENSG00000273904 ENSG00000273908 ENSG00000273933 ENSG00000273942 ENSG00000273961 ENSG00000273974 ENSG00000273997 ENSG00000273998 ENSG00000274051 ENSG00000274064 ENSG00000274086 ENSG00000274116 ENSG00000274121 ENSG00000274154 ENSG00000274167 ENSG00000274197
ENSG00000274230 ENSG00000274245 ENSG00000274259 ENSG00000274269 ENSG00000274293 ENSG00000274295 ENSG00000274310 ENSG00000274316 ENSG00000274322 ENSG00000274330 ENSG00000274342 ENSG00000274346 ENSG00000274347 ENSG00000274381 ENSG00000274396 ENSG00000274397 ENSG00000274409 ENSG00000274420 ENSG00000274430 ENSG00000274500 ENSG00000274520 ENSG00000274547 ENSG00000274551 ENSG00000274562 ENSG00000274579
ENSG00000274594 ENSG00000274605 ENSG00000274606 ENSG00000274627 ENSG00000274637 ENSG00000274647 ENSG00000274664 ENSG00000274721 ENSG00000274732 ENSG00000274755 ENSG00000274760 ENSG00000274769 ENSG00000274775 ENSG00000274777 ENSG00000274798 ENSG00000274817 ENSG00000274823 ENSG00000274832 ENSG00000274835 ENSG00000274845 ENSG00000274864 ENSG00000274874 ENSG00000274878 ENSG00000274915 ENSG00000274922
ENSG00000274930 ENSG00000274934 ENSG00000274949 ENSG00000274977 ENSG00000274985 ENSG00000275001 ENSG00000275011 ENSG00000275012 ENSG00000275015 ENSG00000275017 ENSG00000275029 ENSG00000275038 ENSG00000275078 ENSG00000275103 ENSG00000275106 ENSG00000275110 ENSG00000275115 ENSG00000275130 ENSG00000275146 ENSG00000275157 ENSG00000275161 ENSG00000275198 ENSG00000275206 ENSG00000275210 ENSG00000275254
ENSG00000275294 ENSG00000275312 ENSG00000275315 ENSG00000275339 ENSG00000275348 ENSG00000275359 ENSG00000275361 ENSG00000275372 ENSG00000275381 ENSG00000275386 ENSG00000275395 ENSG00000275406 ENSG00000275437 ENSG00000275448 ENSG00000275468 ENSG00000275503 ENSG00000275515 ENSG00000275527 ENSG00000275540 ENSG00000275559 ENSG00000275589 ENSG00000275592 ENSG00000275613 ENSG00000275630 ENSG00000275634
ENSG00000275645 ENSG00000275646 ENSG00000275656 ENSG00000275673 ENSG00000275674 ENSG00000275689 ENSG00000275693 ENSG00000275725 ENSG00000275784 ENSG00000275785 ENSG00000275811 ENSG00000275834 ENSG00000275839 ENSG00000275871 ENSG00000275908 ENSG00000275929 ENSG00000275939 ENSG00000275942 ENSG00000275944 ENSG00000275945 ENSG00000275948 ENSG00000275956 ENSG00000275968 ENSG00000275980 ENSG00000276058
ENSG00000276064 ENSG00000276067 ENSG00000276073 ENSG00000276087 ENSG00000276089 ENSG00000276100 ENSG00000276107 ENSG00000276109 ENSG00000276116 ENSG00000276140 ENSG00000276141 ENSG00000276156 ENSG00000276185 ENSG00000276189 ENSG00000276206 ENSG00000276210 ENSG00000276225 ENSG00000276229 ENSG00000276294 ENSG00000276302 ENSG00000276304 ENSG00000276332 ENSG00000276375 ENSG00000276388 ENSG00000276398
ENSG00000276426 ENSG00000276427 ENSG00000276428 ENSG00000276431 ENSG00000276460 ENSG00000276470 ENSG00000276490 ENSG00000276496 ENSG00000276521 ENSG00000276528 ENSG00000276530 ENSG00000276535 ENSG00000276538 ENSG00000276563 ENSG00000276576 ENSG00000276586 ENSG00000276609 ENSG00000276620 ENSG00000276627 ENSG00000276670 ENSG00000276678 ENSG00000276680 ENSG00000276685 ENSG00000276690 ENSG00000276706
ENSG00000276718 ENSG00000276722 ENSG00000276771 ENSG00000276784 ENSG00000276805 ENSG00000276828 ENSG00000276841 ENSG00000276859 ENSG00000276873 ENSG00000276919 ENSG00000276991 ENSG00000276992 ENSG00000277013 ENSG00000277035 ENSG00000277072 ENSG00000277099 ENSG00000277108 ENSG00000277124 ENSG00000277129 ENSG00000277142 ENSG00000277143 ENSG00000277171 ENSG00000277206 ENSG00000277269 ENSG00000277288
ENSG00000277320 ENSG00000277324 ENSG00000277358 ENSG00000277406 ENSG00000277413 ENSG00000277426 ENSG00000277427 ENSG00000277444 ENSG00000277447 ENSG00000277460 ENSG00000277466 ENSG00000277468 ENSG00000277469 ENSG00000277486 ENSG00000277496 ENSG00000277502 ENSG00000277511 ENSG00000277524 ENSG00000277527 ENSG00000277542 ENSG00000277553 ENSG00000277572 ENSG00000277576 ENSG00000277577 ENSG00000277583
ENSG00000277599 ENSG00000277602 ENSG00000277653 ENSG00000277670 ENSG00000277694 ENSG00000277705 ENSG00000277708 ENSG00000277715 ENSG00000277718 ENSG00000277732 ENSG00000277746 ENSG00000277752 ENSG00000277755 ENSG00000277757 ENSG00000277782 ENSG00000277809 ENSG00000277830 ENSG00000277859 ENSG00000277867 ENSG00000277876 ENSG00000277907 ENSG00000277916 ENSG00000277922 ENSG00000277941 ENSG00000277948
ENSG00000277966 ENSG00000277967 ENSG00000277968 ENSG00000277971 ENSG00000277981 ENSG00000277986 ENSG00000277994 ENSG00000278009 ENSG00000278013 ENSG00000278020 ENSG00000278026 ENSG00000278040 ENSG00000278041 ENSG00000278050 ENSG00000278077 ENSG00000278104 ENSG00000278106 ENSG00000278130 ENSG00000278144 ENSG00000278181 ENSG00000278193 ENSG00000278200 ENSG00000278215 ENSG00000278217 ENSG00000278234
ENSG00000278236 ENSG00000278275 ENSG00000278292 ENSG00000278319 ENSG00000278324 ENSG00000278330 ENSG00000278333 ENSG00000278334 ENSG00000278388 ENSG00000278400 ENSG00000278404 ENSG00000278408 ENSG00000278410 ENSG00000278419 ENSG00000278448 ENSG00000278451 ENSG00000278480 ENSG00000278498 ENSG00000278513 ENSG00000278531 ENSG00000278582 ENSG00000278586 ENSG00000278592 ENSG00000278593 ENSG00000278621
ENSG00000278650 ENSG00000278655 ENSG00000278665 ENSG00000278667 ENSG00000278678 ENSG00000278681 ENSG00000278694 ENSG00000278708 ENSG00000278754 ENSG00000278773 ENSG00000278778 ENSG00000278791 ENSG00000278802 ENSG00000278819 ENSG00000278822 ENSG00000278830 ENSG00000278842 ENSG00000278852 ENSG00000278859 ENSG00000278861 ENSG00000278862 ENSG00000278863 ENSG00000278865 ENSG00000278867 ENSG00000278868
ENSG00000278874 ENSG00000278876 ENSG00000278880 ENSG00000278886 ENSG00000278888 ENSG00000278891 ENSG00000278893 ENSG00000278895 ENSG00000278896 ENSG00000278897 ENSG00000278901 ENSG00000278905 ENSG00000278908 ENSG00000278909 ENSG00000278911 ENSG00000278912 ENSG00000278913 ENSG00000278914 ENSG00000278918 ENSG00000278919 ENSG00000278922 ENSG00000278924 ENSG00000278928 ENSG00000278938 ENSG00000278941
ENSG00000278942 ENSG00000278944 ENSG00000278945 ENSG00000278952 ENSG00000278953 ENSG00000278954 ENSG00000278957 ENSG00000278959 ENSG00000278962 ENSG00000278963 ENSG00000278965 ENSG00000278966 ENSG00000278969 ENSG00000278973 ENSG00000278977 ENSG00000278980 ENSG00000278982 ENSG00000278983 ENSG00000278986 ENSG00000278987 ENSG00000278991 ENSG00000278992 ENSG00000278993 ENSG00000278995 ENSG00000278997
ENSG00000278999 ENSG00000279001 ENSG00000279002 ENSG00000279005 ENSG00000279014 ENSG00000279015 ENSG00000279016 ENSG00000279017 ENSG00000279019 ENSG00000279025 ENSG00000279029 ENSG00000279030 ENSG00000279032 ENSG00000279033 ENSG00000279035 ENSG00000279036 ENSG00000279040 ENSG00000279041 ENSG00000279048 ENSG00000279054 ENSG00000279056 ENSG00000279063 ENSG00000279065 ENSG00000279066 ENSG00000279067
ENSG00000279069 ENSG00000279071 ENSG00000279075 ENSG00000279076 ENSG00000279077 ENSG00000279082 ENSG00000279086 ENSG00000279090 ENSG00000279093 ENSG00000279096 ENSG00000279097 ENSG00000279107 ENSG00000279109 ENSG00000279114 ENSG00000279117 ENSG00000279119 ENSG00000279122 ENSG00000279123 ENSG00000279126 ENSG00000279128 ENSG00000279130 ENSG00000279133 ENSG00000279135 ENSG00000279139 ENSG00000279140
ENSG00000279142 ENSG00000279143 ENSG00000279146 ENSG00000279147 ENSG00000279152 ENSG00000279155 ENSG00000279157 ENSG00000279161 ENSG00000279163 ENSG00000279164 ENSG00000279166 ENSG00000279172 ENSG00000279173 ENSG00000279174 ENSG00000279179 ENSG00000279181 ENSG00000279187 ENSG00000279198 ENSG00000279201 ENSG00000279204 ENSG00000279205 ENSG00000279209 ENSG00000279212 ENSG00000279220 ENSG00000279221
ENSG00000279227 ENSG00000279229 ENSG00000279233 ENSG00000279235 ENSG00000279237 ENSG00000279244 ENSG00000279246 ENSG00000279248 ENSG00000279253 ENSG00000279254 ENSG00000279256 ENSG00000279257 ENSG00000279259 ENSG00000279262 ENSG00000279264 ENSG00000279265 ENSG00000279269 ENSG00000279281 ENSG00000279283 ENSG00000279286 ENSG00000279289 ENSG00000279296 ENSG00000279299 ENSG00000279300 ENSG00000279302
ENSG00000279306 ENSG00000279311 ENSG00000279320 ENSG00000279322 ENSG00000279326 ENSG00000279329 ENSG00000279336 ENSG00000279337 ENSG00000279340 ENSG00000279344 ENSG00000279346 ENSG00000279347 ENSG00000279348 ENSG00000279353 ENSG00000279358 ENSG00000279362 ENSG00000279363 ENSG00000279366 ENSG00000279367 ENSG00000279368 ENSG00000279369 ENSG00000279370 ENSG00000279378 ENSG00000279388 ENSG00000279390
ENSG00000279392 ENSG00000279393 ENSG00000279396 ENSG00000279397 ENSG00000279401 ENSG00000279407 ENSG00000279409 ENSG00000279410 ENSG00000279412 ENSG00000279414 ENSG00000279422 ENSG00000279423 ENSG00000279427 ENSG00000279428 ENSG00000279430 ENSG00000279431 ENSG00000279437 ENSG00000279443 ENSG00000279444 ENSG00000279446 ENSG00000279447 ENSG00000279450 ENSG00000279453 ENSG00000279454 ENSG00000279455
ENSG00000279459 ENSG00000279460 ENSG00000279461 ENSG00000279466 ENSG00000279472 ENSG00000279473 ENSG00000279474 ENSG00000279475 ENSG00000279476 ENSG00000279478 ENSG00000279480 ENSG00000279483 ENSG00000279484 ENSG00000279488 ENSG00000279489 ENSG00000279491 ENSG00000279503 ENSG00000279507 ENSG00000279509 ENSG00000279520 ENSG00000279522 ENSG00000279523 ENSG00000279524 ENSG00000279526 ENSG00000279530
ENSG00000279533 ENSG00000279534 ENSG00000279536 ENSG00000279539 ENSG00000279544 ENSG00000279549 ENSG00000279554 ENSG00000279565 ENSG00000279567 ENSG00000279570 ENSG00000279572 ENSG00000279575 ENSG00000279576 ENSG00000279581 ENSG00000279584 ENSG00000279586 ENSG00000279590 ENSG00000279591 ENSG00000279593 ENSG00000279594 ENSG00000279601 ENSG00000279602 ENSG00000279605 ENSG00000279608 ENSG00000279609
ENSG00000279610 ENSG00000279613 ENSG00000279616 ENSG00000279617 ENSG00000279620 ENSG00000279621 ENSG00000279625 ENSG00000279629 ENSG00000279630 ENSG00000279631 ENSG00000279637 ENSG00000279640 ENSG00000279641 ENSG00000279644 ENSG00000279648 ENSG00000279650 ENSG00000279654 ENSG00000279660 ENSG00000279665 ENSG00000279673 ENSG00000279674 ENSG00000279675 ENSG00000279689 ENSG00000279690 ENSG00000279691
ENSG00000279692 ENSG00000279693 ENSG00000279697 ENSG00000279699 ENSG00000279701 ENSG00000279703 ENSG00000279704 ENSG00000279707 ENSG00000279708 ENSG00000279711 ENSG00000279713 ENSG00000279719 ENSG00000279724 ENSG00000279739 ENSG00000279742 ENSG00000279744 ENSG00000279748 ENSG00000279749 ENSG00000279752 ENSG00000279753 ENSG00000279755 ENSG00000279756 ENSG00000279757 ENSG00000279758 ENSG00000279764
ENSG00000279766 ENSG00000279767 ENSG00000279768 ENSG00000279771 ENSG00000279781 ENSG00000279785 ENSG00000279786 ENSG00000279792 ENSG00000279796 ENSG00000279799 ENSG00000279806 ENSG00000279809 ENSG00000279811 ENSG00000279814 ENSG00000279815 ENSG00000279818 ENSG00000279819 ENSG00000279821 ENSG00000279827 ENSG00000279833 ENSG00000279834 ENSG00000279840 ENSG00000279846 ENSG00000279850 ENSG00000279858
ENSG00000279859 ENSG00000279861 ENSG00000279863 ENSG00000279865 ENSG00000279872 ENSG00000279877 ENSG00000279878 ENSG00000279879 ENSG00000279880 ENSG00000279884 ENSG00000279885 ENSG00000279886 ENSG00000279892 ENSG00000279900 ENSG00000279901 ENSG00000279904 ENSG00000279905 ENSG00000279906 ENSG00000279907 ENSG00000279908 ENSG00000279916 ENSG00000279921 ENSG00000279925 ENSG00000279930 ENSG00000279931
ENSG00000279936 ENSG00000279937 ENSG00000279939 ENSG00000279940 ENSG00000279945 ENSG00000279946 ENSG00000279957 ENSG00000279959 ENSG00000279962 ENSG00000279970 ENSG00000279971 ENSG00000279976 ENSG00000279977 ENSG00000279979 ENSG00000279981 ENSG00000279982 ENSG00000279988 ENSG00000279989 ENSG00000279992 ENSG00000280003 ENSG00000280004 ENSG00000280010 ENSG00000280014 ENSG00000280016 ENSG00000280020
ENSG00000280022 ENSG00000280032 ENSG00000280033 ENSG00000280035 ENSG00000280040 ENSG00000280046 ENSG00000280047 ENSG00000280050 ENSG00000280062 ENSG00000280069 ENSG00000280078 ENSG00000280087 ENSG00000280097 ENSG00000280103 ENSG00000280104 ENSG00000280107 ENSG00000280113 ENSG00000280115 ENSG00000280121 ENSG00000280122 ENSG00000280129 ENSG00000280130 ENSG00000280132 ENSG00000280134 ENSG00000280136
ENSG00000280137 ENSG00000280138 ENSG00000280139 ENSG00000280140 ENSG00000280143 ENSG00000280151 ENSG00000280153 ENSG00000280154 ENSG00000280155 ENSG00000280158 ENSG00000280161 ENSG00000280167 ENSG00000280173 ENSG00000280177 ENSG00000280178 ENSG00000280182 ENSG00000280185 ENSG00000280186 ENSG00000280187 ENSG00000280188 ENSG00000280193 ENSG00000280194 ENSG00000280196 ENSG00000280200 ENSG00000280205
ENSG00000280211 ENSG00000280212 ENSG00000280214 ENSG00000280215 ENSG00000280216 ENSG00000280220 ENSG00000280221 ENSG00000280229 ENSG00000280231 ENSG00000280232 ENSG00000280233 ENSG00000280239 ENSG00000280240 ENSG00000280247 ENSG00000280248 ENSG00000280254 ENSG00000280255 ENSG00000280257 ENSG00000280260 ENSG00000280262 ENSG00000280265 ENSG00000280270 ENSG00000280276 ENSG00000280277 ENSG00000280280
ENSG00000280281 ENSG00000280282 ENSG00000280284 ENSG00000280285 ENSG00000280287 ENSG00000280288 ENSG00000280299 ENSG00000280300 ENSG00000280302 ENSG00000280303 ENSG00000280304 ENSG00000280308 ENSG00000280310 ENSG00000280311 ENSG00000280321 ENSG00000280326 ENSG00000280331 ENSG00000280332 ENSG00000280333 ENSG00000280339 ENSG00000280340 ENSG00000280344 ENSG00000280347 ENSG00000280351 ENSG00000280353
ENSG00000280355 ENSG00000280357 ENSG00000280359 ENSG00000280362 ENSG00000280363 ENSG00000280365 ENSG00000280367 ENSG00000280379 ENSG00000280380 ENSG00000280381 ENSG00000280388 ENSG00000280389 ENSG00000280390 ENSG00000280392 ENSG00000280393 ENSG00000280394 ENSG00000280396 ENSG00000280397 ENSG00000280399 ENSG00000280400 ENSG00000280405 ENSG00000280406 ENSG00000280414 ENSG00000280416 ENSG00000280417
ENSG00000280419 ENSG00000280422 ENSG00000280426 ENSG00000280432 ENSG00000280439 ENSG00000280440 ENSG00000280444 ENSG00000280446 ENSG00000280449 ENSG00000280450 ENSG00000280453 ENSG00000280454 ENSG00000280485 ENSG00000280530 ENSG00000280537 ENSG00000280554 ENSG00000280561 ENSG00000280571 ENSG00000280575 ENSG00000280603 ENSG00000280607 ENSG00000280671 ENSG00000280675 ENSG00000280683 ENSG00000280717
ENSG00000280734 ENSG00000280778 ENSG00000280828 ENSG00000280836 ENSG00000280850 ENSG00000280852 ENSG00000280890 ENSG00000280893 ENSG00000280904 ENSG00000280916 ENSG00000280959 ENSG00000280987 ENSG00000281010 ENSG00000281039 ENSG00000281079 ENSG00000281126 ENSG00000281133 ENSG00000281159 ENSG00000281162 ENSG00000281248 ENSG00000281269 ENSG00000281273 ENSG00000281295 ENSG00000281311 ENSG00000281331
ENSG00000281332 ENSG00000281348 ENSG00000281420 ENSG00000281446 ENSG00000281469 ENSG00000281501 ENSG00000281548 ENSG00000281584 ENSG00000281613 ENSG00000281620 ENSG00000281635 ENSG00000281641 ENSG00000281655 ENSG00000281656 ENSG00000281657 ENSG00000281674 ENSG00000281676 ENSG00000281741 ENSG00000281760 ENSG00000281769 ENSG00000281772 ENSG00000281781 ENSG00000281808 ENSG00000281825 ENSG00000281855
ENSG00000281873 ENSG00000281938 ENSG00000282024 ENSG00000282034 ENSG00000282199 ENSG00000282206 ENSG00000282278 ENSG00000282306 ENSG00000282381 ENSG00000282413 ENSG00000282501 ENSG00000282502 ENSG00000282508 ENSG00000282527 ENSG00000282682 ENSG00000282718 ENSG00000282728 ENSG00000282742 ENSG00000282827 ENSG00000282836 ENSG00000282840 ENSG00000282852 ENSG00000282870 ENSG00000282879 ENSG00000282897
ENSG00000282907 ENSG00000282922 ENSG00000282933 ENSG00000282940 ENSG00000282949 ENSG00000282968 ENSG00000282978 ENSG00000282980 ENSG00000282988 ENSG00000282995 ENSG00000282996 ENSG00000283000 ENSG00000283010 ENSG00000283023 ENSG00000283052 ENSG00000283057 ENSG00000283064 ENSG00000283084 ENSG00000283101 ENSG00000283117 ENSG00000283138 ENSG00000283142 ENSG00000283143 ENSG00000283151 ENSG00000283155
ENSG00000283156 ENSG00000283162 ENSG00000283176 ENSG00000283179 ENSG00000283187 ENSG00000283189 ENSG00000283196 ENSG00000283197 ENSG00000283198 ENSG00000283201 ENSG00000283202 ENSG00000283208 ENSG00000283219 ENSG00000283224 ENSG00000283228 ENSG00000283233 ENSG00000283234 ENSG00000283241 ENSG00000283245 ENSG00000283253 ENSG00000283257 ENSG00000283263 ENSG00000283265 ENSG00000283269 ENSG00000283295

Factor: GATA2 (GATA binding protein 2)
